Organism: Sus scrofa
Source: Gene Ontology annotations
Aspect: molecular function
Evidence codes: IBA biological aspect of ancestor; IEA electronic annotation

Genes annotated directly (2):
- PABIR1 (PP2A Aalpha (PPP2R1A) and B55A (PPP2R2A) interacting phosphatase regulator 1): enables, IEA; IBA
- PABIR2 (PABIR family member 2): enables, IEA; IBA

Genes annotated directly: enables, IBA (4):
PPP1R14A PPP1R14B PPP1R14C PPP1R8

Genes annotated directly: enables, IEA (4):
MYOZ1, PPP1R11, A0A5G2QHA0, PPP4R4

GO term: protein serine/threonine phosphatase inhibitor activity
Binds to and stops, prevents or reduces the activity of a serine/threonine protein phosphatase, an enzyme that catalyzes the reaction: protein serine/threonine phosphate + H2O = protein serine/threonine + phosphate.
Identifier: GO:0004865
Parent terms: is a protein phosphatase inhibitor activity
